Gene list: Intraflagellar transport
Species: Homo sapiens
Database: Harmonizome dataset Reactome Pathways 2024
Link: https://reactome.org/PathwayBrowser/#/R-HSA-5620924
Set type: pathway
Association: protein-pathway associations from curated pathways
Measurement: association by literature curation

Genes (53):
DYNC2H1, DYNC2I1, DYNC2I2, DYNC2LI1, DYNLL1, DYNLL2, DYNLRB1, DYNLRB2, DYNLT2, DYNLT2B, DYNLT5, IFT122, IFT140, IFT172, IFT20, IFT22, IFT25, IFT27, IFT38, IFT43, IFT46, IFT52, IFT54, IFT56, IFT57,
IFT70A, IFT70B, IFT74, IFT80, IFT81, IFT88, KIF17, KIF3A, KIF3B, KIF3C, KIFAP3, TNPO1, TRIP11, TTC21B, TUBA1A, TUBA1B, TUBA1C, TUBA3C, TUBA4A, TUBB1, TUBB2A, TUBB2B, TUBB3, TUBB4A, TUBB4B,
TUBB6, WDR19, WDR35
